CTD Gene-Disease Associations
Organism: Homo sapiens
Source: Harmonizome
Disease-gene interactions from manually curated literature

## EPILEPSY, PROGRESSIVE MYOCLONIC, 4, WITH OR WITHOUT RENAL FAILURE
Genes: SCARB2

## Thyroid Hormone Resistance, Generalized, Autosomal Recessive
Genes: THRB

## Hyperuricemic Nephropathy, Familial Juvenile 2
Genes: REN

## Donnai-Barrow syndrome
Donnai-Barrow syndrome (DBS) is a rare, often severe, multiple congenital malformation syndrome with typical facial dysmorphism, ocular findings, hearing loss, agenesis of the corpus callosum, and variable intellectual disability. Congenital diaphragmatic hernia (CDH) and/or omphalocele are common (see these terms). (Orphanet Rare Disease Ontology, Orphanet_2143)
Genes: LRP2

## Retinal Telangiectasis
Genes: CTC1, CRB1, CTD

## Aortic Aneurysm, Familial Abdominal 1
An aortic aneurysm that is located_in the abdominal aorta. (Human Disease Ontology, DOID_7693)
Genes: AAA1

## Usher Syndromes
Genes: PCDH15, MYO7A

## Deafness, Autosomal Dominant 9
Genes: COCH

## MYELOID TUMOR SUPPRESSOR
Genes: MLRL

## SCAPULOPERONEAL SPINAL MUSCULAR ATROPHY
Genes: TRPV4

## Renal tubular acidosis, distal, autosomal recessive
Genes: SLC4A1, ATP6V0A4

## Cutis Laxa With Severe Pulmonary, Gastrointestinal, And Urinary Abnormalities
Genes: LTBP4

## Arginine:Glycine Amidinotransferase Deficiency
An amino acid metabolic disorder that has_material_basis_in a mutation in the GATM gene resulting in deficiency of arginine:glycine amidinotransferase which then limits creatine synthesis. (Human Disease Ontology, DOID_0050712)
Genes: GATM

## Stomatognathic Diseases
Genes: FADD, FGF3

## Arrhythmogenic Right Ventricular Dysplasia, Familial, 4
Genes: ARVD4

## Biotinidase Deficiency
A multiple carboxylase deficiency that involves a deficiency in biotinidase. (Human Disease Ontology, DOID_856)
Genes: BTD

## Deafness, Autosomal Recessive 37
Genes: MYO6

## Diamond-Blackfan Anemia 10
Genes: RPS26

## Abortion, Threatened
Genes: PIBF1

## Osteopetrosis, Autosomal Recessive 1
Genes: OSTM1, TCIRG1

## ATELOSTEOGENESIS, TYPE III
Atelosteogenesis III (AOIII) is a skeletal dysplasia characterized by short limbs dysmorphic facies and diagnostic radiographic findings. (Orphanet Rare Disease Ontology, Orphanet_56305)
Genes: FLNB

## Blepharophimosis syndrome type 1
Genes: FOXL2

## Aortic Aneurysm, Thoracic
Genes: FBN1, MMP9, MMP2, TGFBR2, TGFB2, ACTA2

## Anemia, Diamond-Blackfan, 2
Genes: DBA2

## Febrile Convulsions, Familial, 5
Genes: FEB5

## Vitamin D Deficiency
Genes: LRP2, VDR, CYP27B1

## Idiopathic basal ganglia calcification 1
Genes: PDGFB, SLC20A2

## Heart Septal Defects
Genes: PCSK5, CITED2

## Alzheimer Disease 7
Genes: AD7

## Hyperbilirubinemia, Transient Familial Neonatal
Genes: UGT1A1

